# prostate adenocarcinoma cell

Organism: Homo sapiens
Source: Harmonizome dataset TISSUES Text-mining Tissue Protein Expression Evidence Scores
Set type: tissue
Association: protein-tissue associations from automated text-mining of biomedical literature
Measurement: association by text-mining

Genes (115):
PSMG3, ARHGAP21, AR, SPOP, KLK3, TIPARP, EFNA1, ANG, SUGP1, NPPA, FOLH1, HEBP1, EPHA2, POTEI, ACT, CD164, POTEF, SCGN, CHST14, MYDGF, PMS1, UTS2R, ACTG2, ARHGAP1, DUSP6,
EXTL3, HPN, HAS3, GLG1, PDP1, ACTA2, ALOX15, PMS2, ALOX12, ADAMTS2, TSPO, CLDN3, CAV1, ITGB4, NGFR, ECE1, HAS2, SPHK1, HIF1A, VCAN, SRSF1, CLDN4, IGF1, SFRP1, TP53,
NPM1, MAPK9, IGFBP3, AKT1, ILK, GSTP1, ESR2, KLK1, MMP2, TGFBR1, ANXA1, MSMB, UCN, EIF4E, DKK1, SELPLG, RPS6, PDGFRB, HSD17B7, EDN3, DMTN, SV2B, KLK2, TSPAN8, PTK6,
ZFX, KLRC3, PRDM2, RXFP1, AKR1C2, KHDRBS1, TAS1R3, ZFY, DHRS9, LMAN1, BUB1B, DCN, ITGA3, PLG, NR0B2, LOX, EIF2AK3, ANGPTL4, AKR1C3, INA, ARHGEF1, MAEA, ADIPOR2, ACTA1, RUNX2,
ACTB, ACTG1, ADIPOR1, GAPDH, TNS1, ASCL1, PTEN, HSD17B6, BAX, SELE, JAK1, CD40LG, HDAC1, BCL2L1, CYP2C19
